# Monocyte, Pancreatic islet

Organism: Mus musculus
Source: CellMarker 2.0
Tissue: Pancreatic islet
Condition: normal

Marker genes (2):
- Cd14 (CD14 antigen): experiment (PMID 31740819)
- Fcgr3 (Fc receptor, IgG, low affinity III): reported as CD16; experiment (PMID 31740819)

Cell Ontology: CL:0000576
Papers: Fast, sensitive, and accurate integration of single cell data with Harmony. Nature methods 2019 (PMID 31740819)
